# xeroderma pigmentosum group E

Organism: Homo sapiens
Source: Rat Genome Database disease ontology annotations
Evidence codes: EXP inferred from experiment; IAGP association of genotype and phenotype; ISS sequence or structural similarity

A xeroderma pigmentosum characterized by a mild phenotype that has material basis in homozygous mutation in the DDB2 gene on chromosome 11p11.

Genes annotated directly (1):
- DDB2 (damage specific DNA binding protein 2): EXP from CTD PMID:24753253; IAGP from ClinVar; IAGP from OMIM; 5 more

Identifier: DOID:0110846
Synonyms: Xeroderma Pigmentosum, Complementation Group E; Xeroderma Pigmentosum V; XP5; XPE; XP, Group E
Parent terms: is a xeroderma pigmentosum
